Gene list: imaginal disc-derived genitalia development (GO:0007484)
Species: Drosophila melanogaster
Database: FlyEnrichr library GO Biological Process 2018
Set type: genes annotated to a Gene Ontology biological process

Genes (9):
- en (engrailed)
- Btk (Bruton tyrosine kinase)
- Dr (Drop)
- dsx (doublesex)
- Dll (Distal-less)
- TfAP-2 (Transcription factor AP-2)
- lz (lozenge)
- PDZ-GEF (PDZ domain-containing guanine nucleotide exchange factor)
- Abd-B (Abdominal B)
